Organism: Homo sapiens
Source: ChEA3, ARCHS4 co-expression library
Content: the 300 genes whose expression follows the factor's most closely across public RNA-seq samples

Co-expressed genes (300):
LHX6, MLLT11, NKX2-1, DLX1, NTRK1, TUBB3, DLX5, DLX2, ARL4D, HDAC9, JPT1, NREP, CRMP1, MACROH2A2, FNBP1L, PCBP4, MAGED4B, MAGED4, KLHL7, GBX1, PAFAH1B3, TUBB2B, SLC32A1, TUBA1A, TRIM36,
DLX6, HDAC2, YWHAQ, ATAT1, INSRR, REM2, STMN1, SOX11, ARMCX3, TLE6, CD24, MAP2, ACTL6B, DPYSL5, TAGLN3, GSTA4, MAGED1, TERF2IP, CCNJ, STMN4, NAP1L3, SFTA3, CD200, ZNF708, HSDL1,
FOXG1, INA, MBIP, USP11, PJA1, NOVA1, NOL4L, CTNNA2, BLCAP, KRABD5, CEP170, PCDHB2, TCEAL7, FAM13C, VWA5A, OR52I2, CLASP2, GNG3, GNG2, MARCHF6, MAGEL2, COX6B1P1, FXYD6, RUNX1T1, ZNF254,
DBN1, TMEM169, SCGB1D5P, RTN1, SIAH3, EXOC5, RCN2, BSCL2, SYBU, CEP170P1, PKIA, ANKRD46, CNOT7, DDX5, ZNF627, KLC1, HMGCLL1, LRRC49, MAPK10, PIK3R3, WASF1, PNMA1, EID1, ZC2HC1A, NUDT11,
OR1F1, TIA1, RBFOX2, SP9, BRD3, ZC4H2, MAGED2, NRXN3, FZD3, SMARCE1, BTF3L4, DLL1, CXADR, GDAP1, TMEM255A, HCRT, GPR19, LRRC40, TUBB2A, EPHA3, SRP9, GAD1, AASDHPPT, MRFAP1L1, G3BP2,
NIPSNAP1, CBX5, DCC, REEP1, N4BP2, NALCN, PTBP2, VEZT, TMSB15A, RAB1A, SNAPC3, TXNDC16, SPOCK3, ZNF300, TRIM39-RPP21, VBP1, ARHGAP36, CDH2, OR8B12, VSTM2A, ZNF821, PHYHIPL, TRAPPC13P1, ATAD1, OAZ2,
MPP2, RTN3, SSBP2, WSB1, MORN4, MAGEH1, GET1, TMEM35A, SOX6, ELAVL4, HSBP1, SNX4, ATP6V0A1, ENO2, SMIM18, TSPYL4, TMTC4, LCORL, ATXN7L3B, TCAF1P1, ZNF260, ENAH, TMEM131L, DPYSL4, TRO,
MTRNR2L12, HTATSF1, UBE2E3, TP53BP1, TRBV26OR9-2, ARX, DYNC1I2, PAK5, CSRNP3, SERINC1, UBQLN2, NOL4, CADM1, TSG101, DDHD2, GOT2P2, RAD54L2, RBM4B, EIF4G2, MICF, ZBED11, SCN3A, PNPLA8, EIF1B, ARF4,
ZNF606, ERV3-1, CAPRIN1, H3-3A, FEZ1, GABARAPL2, MPPED2, NRP1, IP6K2, SYT11, TRIM2, IFT81, TUBB, FLRT3, KDM5B, POLB, DTD1, RO60, ZNF253, ZNF138, PNMA8A, GDAP1L1, HNRNPK, MEAF6, ATCAY,
ST8SIA2, LUC7L, POU3F4, PPP2R1A, RNF5, LCOR, KLHDC2, RBM18, STRADB, RUSC2, EPHA4, TULP4, PRPSAP2, ATXN10, ACTG1P11, ACTG1P2, MORF4L1, NUDT10, GRIK3, HMGCR, RTL8B, ZFAND6, ZNF195, NGRN, TTC3,
GRM2, ZNF737, DNAJA1, SOX4, FGF13, ZSCAN9, SMARCB1, DNAAF2, HACD3, NDRG4, RRAGB, ATL1, APBB1, CTTNBP2NL, ACTR1A, MAPRE2, GABRA3, TRBV26, PCDHA2, KLHL11, CELF3, SKA2, ATF7IP, RUFY3, ST18,
LIN28B, PGAP1, RAB6A, TMEFF2, KLHDC8B, ZBED5, OR6C69P, ATP5F1A, ZNF738, CDH9, UBE2D1, CACFD1, CCDC90B, DAAM1, PAIP2, SGCE, GPHN, RBBP4P1, PCDHA12, WDR45B, EIF4EP2, HSF2, TUBB2BP1, OR5L1, FGF14

Transcription factor: LHX8 (LIM homeobox 8)
